Transcription factor: FIZ1 (FLT3 interacting zinc finger 1)
Species: Homo sapiens
Database: ChEA3 tissue library, lymphatic
Content: genes co-expressed with the factor in samples of this tissue

Co-expressed genes (300):
MYPOP, RAB11B, ENTR1, UBQLN4, PRKCSH, CDK11B, ZNF787, ZFTRAF1, FBXL6, CACTIN, ZNF579, SCAF1, VPS4A, SNRNP70, UBALD1, TSR3, U2AF2, MAP2K2, KIFC2, ZNF598, PEX6, MED25, SH2B1, POLRMT, BTBD2,
MEN1, PTGES2, DUS1L, GLYR1, MOGS, ZNF444, INO80E, GLI4, ZNF768, ZNF513, CTB-50L17.10, DDX51, PRR22, SF3A2, BAG6, ZC3H18, PABPN1, MRPS25, ZNF837, FASTK, PRPF19, MATCAP1, ATP13A1, QTRT1, IGSF8,
MT-CO1, ANAPC2, IDUA, SYMPK, RSAD1, SRRT, VARS2, MPND, TRAPPC14, RUSF1, PRR14, LSM14B, EIF2AK1, RP11-2C24.9, ARHGDIA, ATAD3B, TAF6L, CBX4, C8orf82, SETD1A, LRP5L, HDAC10, GSK3A, RFNG, DLST,
TMEM259, ZDHHC8, GTPBP6, WASH2P, SSU72, CYBA, SOX12, MAP3K10, TRIR, SMARCD1, MAPK8IP3, STX10, PHRF1, WDR5, TMUB1, PILRB, SDF4, BICRA, FAM50A, ARFGAP1, SCAMP4, HGH1, AKAP8L, SART1, RANBP10,
WIZ, SMG5, DRD4, CCNL2, DCAF8, SCX, SHARPIN, UCN, PARP10, REXO1, NFKB2, TELO2, PIGQ, PCED1A, HRAS, OGFR, ABHD16B, STK11, VARS1, FBRSL1, CC2D1A, ABHD17A, PSMD3, CDK5RAP3, BOP1,
UBE2G2, MZF1, SELENOO, GDI1, NCLN, RANBP3, ZACN, CBX8, TRIM74, ZNF512B, MINK1, CSNK1G2, SPATA25, CAPN15, DOHH, GPAT4, RP11-231C14.4, TAF1C, RETREG2, KMT2B, PGAP6, UNC5CL, MROH6, FRS3, CALML6,
SCRIB, PABPC1L, NOC2L, CCDC137, RING1, FBRS, RNF220, CCDC106, ZGLP1, PHF23, SPINDOC, KYAT1, CARS2, CDC34, PBX2, TMEM129, NPIPA1, DYNLL2, SLC25A28, DDX54, SMARCD2, NSMF, ZBTB22, HNRNPH1P1, CHMP4B,
ASPSCR1, ERGIC1, RP11-5A19.5, ADAMTS13, USF2, RER1, KCTD2, NPEPL1, SPOUT1, GTPBP3, BTBD6, TMEM214, TPRN, DCAF15, MTG2, FAM229A, TRAP1, BAP1, AKAP17A, CTSZ, SIN3B, UPF1, RAB11FIP3, TAF4, DNAJB2,
ANKRD24, ABHD8, KLHDC4, CSNK1D, C1QTNF12, TMEM203, HIRA, DVL1, AHSA2P, CLUH, ILF3, PSME3IP1, ANTKMT, FAM174C, YJU2B, SIRT7, MTHFSD, TYSND1, WASH6P, YKT6, NMT1, CHERP, PTDSS2, MBD3, DHX38,
PUS1, CRCP, CTBP1, GIGYF1, PRKACA, HDGF, AC145212.2, CPTP, MRPL24, NISCH, TAF15, TSC22D4, TMEM198, FBXO46, STX1B, GPR137, AC004985.12, SLC25A23, NAGLU, SHFL, RXRB, USF1, HPCAL1, CSNK1E, SLC38A10,
ZNF784, GARIN1A, RAB40C, SLC17A9, RP11-274B21.4, LRRC47, RP4-669L17.8, LMF2, AGER, ZBTB48, RP4-816N1.8, IRAK1, TBC1D3L, KHSRP, SLC2A4RG, DRAP1, KAT2A, ABHD12, NFATC2IP, PELP1, SEPTIN9, OXER1, KB-226F1.4, DUS3L, CCM2,
CYTH2, DHX34, SNRPA, RABL6, POFUT2, MT-ATP6, EME2, CARM1, BCS1L, ZNF251, DAP, CTU2, TGFBR3L, SUPT5H, IRF2BP1, CLK2, TMEM86B, SAFB2, PPP6R2, RBM10, POU5F1P3, RP11-347C12.12, BRD9, SAMD1, SSBP4
